Disease: Temporomandibular Joint Osteoarthritis
Species: Rattus norvegicus
Database: Rat Genome Database disease ontology annotations
Description: A progressive, degenerative joint disease of the temporomandibular joint, resulting from biomechanical stress.
Identifier: DOID:9008022
Parent terms: is a osteoarthritis; is a Temporomandibular Joint Disorders
Evidence codes: IEP expression pattern

Genes annotated directly (11):
- Dll4 (delta like canonical Notch ligand 4): disease progression, IEP PMID:28147322
- Eif2ak3 (eukaryotic translation initiation factor 2 alpha kinase 3): IEP PMID:31007149
- Ddit3 (DNA-damage inducible transcript 3): IEP PMID:31007149
- Map1lc3b (microtubule-associated protein 1 light chain 3 beta): IEP PMID:31007149
- Casp12 (caspase 12): IEP PMID:31007149
- Becn1 (beclin 1): IEP PMID:31007149
- Fas (Fas cell surface death receptor): IEP PMID:23934157
- Rps6 (ribosomal protein S6): IEP PMID:31007149
- Atf6 (activating transcription factor 6): IEP PMID:31007149
- Ern1 (endoplasmic reticulum to nucleus signaling 1): IEP PMID:31007149
- Hspa5 (heat shock protein family A (Hsp70) member 5): IEP PMID:31007149
